FBXL5
Homo sapiens, Enrichr library BioPlex 2017

Set type: proteins that physically interact with the named protein or belong to its complex
Resource: http://bioplex.hms.harvard.edu/

Genes (23):
ACTB, ACTBL2, APPBP2, ARIH1, CENPF, CIAO1, CIAO2B, COPS2, COPS3, COPS5, COPS6, CTNNA2, CUL1, ECI2, GCA, HERC2, KLHDC3, MAP7D1, MMS19, NEURL4, SKP1, TTC9C, ZNF106
